Relations of Homo sapiens FKBP11 in curated interaction databases, through Pathway Commons

FKBP11 interacts with AHNAK2 (IntAct/BioGRID) [PMID 28514442, 33961781]; ANKRD13A (BioGRID) [PMID 33961781]; ANKRD13D (IntAct/BioGRID) [PMID 28514442, 33961781]; CBX8 (BioGRID) [PMID 33961781]; CCNF (BioGRID) [PMID 36114006]; GOPC (IntAct/BioGRID) [PMID 28514442, 33961781]; H4C1 (BioGRID) [PMID 30804502]; H4C11 (BioGRID) [PMID 30804502]; H4C12 (BioGRID) [PMID 30804502]; H4C13 (BioGRID) [PMID 30804502]; H4C14 (BioGRID) [PMID 30804502]; H4C15 (BioGRID) [PMID 30804502]; H4C16 (BioGRID) [PMID 30804502]; H4C2 (BioGRID) [PMID 30804502]; H4C3 (BioGRID) [PMID 30804502]; H4C4 (BioGRID) [PMID 30804502]; H4C5 (BioGRID) [PMID 30804502]; H4C6 (BioGRID) [PMID 30804502]; H4C8 (BioGRID) [PMID 30804502]; H4C9 (BioGRID) [PMID 30804502]; HDGFL2 (BioGRID) [PMID 33961781]; MAX (BIND) [PMID 12808131]; MYC (BIND) [PMID 12808131]; NCAPD3 (IntAct) [PMID 29028794]; PAG1 (IntAct/BioGRID) [PMID 28514442].
FKBP11 interacts with RAF1 (BioGRID) [PMID 36244648]; RELA (IntAct/BioGRID) [PMID 21988832]; RNF2 (BioGRID) [PMID 24457600]; SQSTM1 (BioGRID) [PMID 30581152]; STK38 (BioGRID) [PMID 36736316]; TAF1 (BIND) [PMID 12808131]; TGOLN2 (BioGRID) [PMID 35696571]; TRIM67 (BioGRID) [PMID 36215168].